GO term: 3'-phosphoadenosine 5'-phosphosulfate transport
Species: Drosophila melanogaster
Database: Gene Ontology annotations
Description: The directed movement of 3'-phosphoadenosine 5'-phosphosulfate, a naturally occurring mixed anhydride synthesized from adenosine 5'-phosphosulfate, into, out of or within a cell, or between cells, by means of some agent such as a transporter or pore.
Identifier: GO:0046963
Synonyms: 3'-phosphoadenosine 5'-phosphosulphate transport; adenosine 3'-phosphate 5'-phosphosulfate transport; PAPS transport
Parent terms: is a purine ribonucleotide transport; is a adenine nucleotide transport; is a sulfur compound transport
Child terms with annotated genes: 3'-phospho-5'-adenylyl sulfate transmembrane transport (2)
Aspect: biological process
Evidence codes: IBA biological aspect of ancestor; IDA direct assay

Genes annotated directly (2):
- Papst2 (PAPS transporter 2): involved in, IDA PMID:16873373; IBA
- sll (slalom): involved in, IDA PMID:12716889; IDA PMID:12853478; IBA
